bilirubin
Homo sapiens, DSigDB

Evidence: text mining of abstracts

Genes named with it (178):
- AATF: PMID 21894289, 22543965, 21975322, 24284538, 21365353, 21576115
- ABCA1: PMID 24471451, 24699334, 19576699, 20306336, 21031542, 21031542
- ABCB11 (ATP binding cassette subfamily B member 11): PMID 24385022, 22098322, 24062352, 20857261, 24306262, 22139880
- ABCB4: PMID 19703566, 22275328, 24034919, 20575398, 24459177, 24510383
- ABCB7: PMID 20455055, 24884400, 23603058, 20731108, 24811807
- ABCC2: PMID 22917771, 19703566, 20404332, 20404332, 20819184, 24062352
- ABCC3: PMID 20362568, 19922765, 22521734, 22576625, 21235584, 21235584
- ABCC4 (ATP binding cassette subfamily C member 4 (PEL blood group)): PMID 21615622, 21615622, 19902485, 22139880, 20601550, 21103974
- ABCG2 (ATP binding cassette subfamily G member 2 (JR blood group)): PMID 24062352, 23811769, 20601550, 23092328, 20610559, 20610559
- ABO: PMID 21255989, 24333075, 23775679, 22768458, 23692789, 23930883
- ACE: PMID 22192665, 24691419, 22040494, 24035938, 23111565, 24455970
- ACHE: PMID 21576115, 21737907, 22886793, 21793310, 21619842, 23353857
- ACKR5: PMID 23569826, 24250358, 21463673, 21206966, 24160341, 23658890
- ACSM3: PMID 21292590, 21096772, 21116932, 22803656, 24349403, 24768191
- ADAM17: PMID 22179797, 22871502, 23857958, 21498371, 23746173
- ADAMTS13: PMID 23052406, 20412532, 20216382, 24606658, 24288641, 24288641
- AFP: PMID 20494709, 20066715, 21912758, 23326418, 22619536, 22871502
- AGT: PMID 20588179, 25014676, 20374300, 20626468, 19255851, 22518281
- AHR (aryl hydrocarbon receptor): PMID 20370320, 19831498, 24837423, 21095216, 22820246, 21420387
- AKR1B1: PMID 21495718, 22902533, 21141881, 24841875, 24590575, 21105911
- ALB: PMID 23430496, 24968767, 20881436, 20430198, 19813223, 22200040
- ARSA: PMID 21136268, 23892987, 24596730, 21397899, 24709499
- ASRGL1: PMID 20197595, 21663629, 21480112, 25001122, 25022007, 22587934
- ATP8A2: PMID 20129611, 19818102, 20145519, 22470341, 21263383, 24175472
- AURKB: PMID 20511137, 20562445, 20061399, 20022574, 24341141, 20975617
- BCL2: PMID 20405274, 24560903, 20674840, 23328493, 24476787, 21987614
- BCL2L1: PMID 21198546, 22302692, 22302692, 20943307, 24574782, 23531302
- BFAR: PMID 21801835, 21791024, 24034919, 24750844, 22820246, 21633855
- BTG3: PMID 22135722, 21927664, 22560824, 25022000, 23448537
- CASP3: PMID 21250777, 20055766, 20121733, 23628428, 23341905, 21401295
- CASP8: PMID 24772178, 21419148, 21419123, 23928400, 23928400, 23161217
- CASP9: PMID 21419148, 21419123, 22707385, 23683031, 22509279
- CBL: PMID 22476862, 20709802, 21029595, 24896326, 22820246, 21420387
- CD2 (CD2 molecule): PMID 21515037, 21494570, 23961154, 23241562, 20869857
- CD34: PMID 21528085, 24895813, 24696612, 21989829, 22945339, 20943307
- CD4: PMID 21139063, 21398295, 21670927, 23288032, 20462651, 24754047
- CD53: PMID 23080494, 23397097, 19875248, 23675675, 24599769
- CD8A: PMID 24754047, 21718959, 22147972, 22334397, 19857890, 21392402
- CDT1: PMID 21161198, 21297965, 22917771, 19703566, 23283699, 22586454
- CEACAM1: PMID 23888741, 23296214, 24240063, 22882531, 20020468, 20355242
- CEACAM3 (CEA cell adhesion molecule 3): PMID 23315099, 20174821, 23189856, 21224565, 22875781, 20954289
- COX8C: PMID 21641490, 24672939, 23649322, 21102481, 20827408, 22040485
- CP: PMID 21478003, 23823966, 24483109, 24294813, 23261380, 24782996
- CSF2: PMID 21715224, 21401897, 20306092, 20306092, 23799412
- CSF3: PMID 24051981, 24754047, 23008144, 20587151, 20587151, 22945339
- CST3: PMID 20446879, 20416293, 23835667, 20598708, 22025732, 23649322
- CYCS: PMID 21401056, 21384894, 23749126, 22903430, 21382273, 21630637
- CYGB: PMID 21168731, 20400908, 22917771, 24727486, 19839740, 22564776
- CYP2B6: PMID 20207085, 23658888, 22588604, 24789201, 21059812, 24359841
- CYP2C8: PMID 21331500, 21161198, 19933807, 23813133, 23099118, 23023417
- CYP7A1: PMID 21791024, 20857261, 21615622, 24478031, 21800341
- CYREN: PMID 23553935, 21608069, 24380639, 20123952, 23179483, 24923477
- DECR1: PMID 20547221, 21393834, 22438843, 22564776, 21614569, 23932761
- DIANPH: PMID 24009299, 24843765, 23115122, 21297916, 24677717, 20686447
- DLD: PMID 21372403, 20739172, 23745306, 24014945, 23303112, 20837016
- DNTT: PMID 22556387, 21596993, 21959601, 22995569, 21593686
- EDN1: PMID 22890679, 20819525, 21725513, 21587116, 23399721, 21383306
- EGFR: PMID 21403442, 21633602, 23328865, 22043322, 24474924, 24423918
- EREG: PMID 23961236, 24572451, 21691742, 24971286, 22394643, 22720314
- ESR1: PMID 23293204, 22476540, 21693770, 21029595, 22284681
- EVA1C: PMID 19833210, 19833210, 20445419, 22239519, 22677050
- F3: PMID 22123571, 23025970, 24534764, 22021369, 20043806, 23726751
- F9: PMID 23415081, 20333776, 21227625, 19631411, 23933935, 23461716
- FLT1: PMID 24503248, 23795957, 22341567, 21383306, 21395357
- FN1: PMID 23263929, 23293193, 23115122, 22224757, 19914391, 20686447
- G6PC1: PMID 21308946, 21837248, 23339694, 21094760, 21094760, 20979002
- GCG: PMID 22094603, 24687254, 24687254, 24733687, 22950054, 21094760
- GCK: PMID 23189856, 23189856, 19576699, 24138031, 24138031
- GGT2P: PMID 22787485, 20494709, 20592649, 24046828, 22017745, 21703530
- GLUD1: PMID 22417872, 24875125, 20702080, 21355610, 21355610, 24967753
- GPT: PMID 23471450, 23306750, 24374387, 20024535, 24284538, 24903748
- GPX1: PMID 22434485, 21883397, 22777651, 21983487, 22293149, 24416590
- GSTK1: PMID 22445099, 22403868, 21395542, 23146799, 20349720, 24868327
- GYPE: PMID 23147267, 22135857, 24901842, 22448797, 21411679, 21080475
- HAMP: PMID 22256677, 22676252, 22504010, 21283681, 21283681
- HBB: PMID 22509451, 24049229, 24721721, 21463997, 20174734, 21839067
- HBG2: PMID 22254236, 20426517, 20444031, 23747668, 20221994
- HEBP1 (heme binding protein 1): PMID 23628428, 23470335, 21801714, 22185821, 22444871, 21635873
- HFE: PMID 20455055, 23226624, 20537977, 23335984, 19914391, 21043007
- HLP: PMID 23716885, 23498808, 23498809, 20332334, 20596503, 23032911
- HMOX1: PMID 21198350, 20121710, 21880211, 21880211, 20430037, 20430037
- HMOX2: PMID 21345995, 21506105, 20860760, 20876213, 24501157, 22720721
- HP: PMID 24914544, 22021369, 22509726, 24731630, 21332722, 21869615
- HSD11B1: PMID 20579677, 24090309, 24911637, 22440023, 21255957, 23869304
- HSPA4: PMID 22098322, 21046302, 22482833, 21845530, 24789201, 24323422
- HYCC1: PMID 21912758, 21669569, 22871502, 21033244, 23006906, 21513923
- ICAM1: PMID 21102603, 20881452, 20405289, 24818396, 24818396, 24244810
- IDE: PMID 23606835, 22306656, 23721934, 23721934, 22683349
- IFNG: PMID 23505915, 23505915, 24416783, 24331635, 22334397, 23228913
- IFNL3: PMID 23784926, 23145987, 21932410, 23591280, 24767401, 24269996
- IGFBP1: PMID 23619263, 23599716, 24836604, 23261380, 22563196, 23801371
- IGLL1: PMID 21422084, 21213112, 21135346, 22972419, 22300113, 21875717
- IGLL2P: PMID 21317433, 22483485, 24468045, 21426450, 24809264, 20872205
- IGLL3P: PMID 22540836, 21655685, 21455724, 21486273, 24252670, 24827481
- IL10: PMID 24252673, 23612232, 24909480, 21206966, 24503768, 24236690
- IL18: PMID 24074714, 20303781, 21661419, 21175541, 21893185, 23799412
- IL1B: PMID 23885401, 23885401, 19321178, 20618862, 20356510, 23934460
- IL2: PMID 24252673, 22126776, 22126776, 23612232, 22033525, 22033525
- IL27: PMID 23796976, 23796976, 21984439, 23782487, 22548790, 24236690
- IL4: PMID 23612232, 21401897, 24331635, 20356510, 22623838, 24818396
- IL6: PMID 23461716, 19222504, 23339056, 21275990, 24909480, 21206966
- INS (insulin): PMID 20021735, 21900842, 24708607, 23230722, 23089552, 23916161
- IRF6: PMID 21342629, 23021236, 23130636, 21401295, 20546456, 20860438
- ISYNA1: PMID 23808995, 21718959, 24168396, 20145519, 22147556, 22147556
- KAT5 (lysine acetyltransferase 5): PMID 20579677, 21208527, 21208527, 23998495, 23710701, 23700138
- KRT18: PMID 22103276, 21445263, 22885329, 22449798, 22449798, 22449798
- KRT19: PMID 22253524, 21069347, 20813968, 24742111, 24742111, 21596993
- KRT7: PMID 20818342, 20818342, 21681009, 21681009, 22716237, 22716237
- KRT8: PMID 22449798, 22449798, 24120911, 20943307, 23531302
- LDHA: PMID 23113277, 22409346, 21751854, 19381691, 24493127, 24333075
- LNPEP: PMID 24517001, 22238479, 24377345, 22558553, 22946217, 23149809
- LPO: PMID 23864853, 24416590, 21787589, 24941454, 23958970, 24771068
- MMP1: PMID 22097200, 20675691, 22042101, 24141960, 24748190, 24748190
- MMP13: PMID 21986891, 21986891, 23394436, 24873034, 24873034
- MMP2: PMID 20121733, 21552471, 21552471, 23918878, 23178625, 21074845
- MMP9: PMID 21275990, 20121733, 22776464, 23661026, 19452123, 19452123
- MPO: PMID 22783582, 21280114, 20472375, 23470680, 20216106, 22457648
- MTOR: PMID 23453404, 21208527, 20142598, 24814708, 22861140, 24128134
- MTR: PMID 22067621, 21801283, 21782448, 24033954, 20163378, 22811666
- NAAA: PMID 22887968, 24915489, 23246009, 24606658, 24995107
- NCAM1 (neural cell adhesion molecule 1): PMID 23241562, 23267998, 23740594, 20947928, 20512458
- NDUFA5: PMID 21393834, 20739172, 22902533, 21141881, 20145519, 21861600
- NELFCD: PMID 20303781, 23675170, 24331635, 20356510, 22623838, 24727948
- NFKB1: PMID 21275175, 23261380, 19573997, 20620478, 24056816, 22001128
- NFKB2: PMID 21251065, 21598417, 24636003, 24620385, 22147556, 22006860
- NFKBIL1: PMID 22954695, 21646302, 21500146, 23243220, 23243220, 23371916
- NLRP2: PMID 21041914, 21684855, 23134624, 22404426, 22866946
- OPTN (optineurin): PMID 20496136, 20496136, 20496136, 19222504, 20215562, 21206966
- PCNA: PMID 24716943, 24321063, 21596993, 22302692, 23554835, 24023489
- PHETA1: PMID 24976807, 21412703, 23052406, 23970042, 22854341, 23616084
- PITX1: PMID 21614686, 23315099, 24080115, 24753772, 21824812, 24572451
- PLXNA3: PMID 21437160, 22465272, 23887661, 23599628, 24364263, 22163176
- PNPLA3: PMID 24929286, 24172837, 21356120, 22445099, 20709802, 21170382
- POLD4: PMID 23877843, 22095827, 22761690, 24211270, 24308969
- POMC: PMID 21568142, 23857958, 23922558, 23071507, 21063708, 24240063
- PON2: PMID 20579677, 24731630, 23998495, 23710701, 23385851, 19681912
- PPARG: PMID 22364238, 21748296, 23860753, 21392801, 20669187, 22447003
- PPIG: PMID 22564776, 24837423, 21649640, 21420387, 23032911
- PRDX2 (peroxiredoxin 2): PMID 23134624, 22275328, 22964716, 23631285, 24732756, 21861928
- PRRT2: PMID 20934804, 22584576, 21649640, 21861928, 22683349, 24308969
- PRSS3: PMID 20399427, 23840402, 24719925, 21141881, 23076820, 24892651
- PSC: PMID 22428605, 24923477, 21767410, 22098097, 23384404, 23869988
- PTH: PMID 24038608, 22930381, 20501463, 20501463, 23296214, 21573732
- PTK2B: PMID 21491930, 24660901, 23374533, 23374533, 24424052
- PVALB: PMID 24009218, 24000373, 22903430, 24974756, 22182867, 23581477
- RAPGEF5: PMID 21440776, 22962220, 21606305, 22315666, 21246960, 22852015
- RASGRF1: PMID 23091601, 23845872, 23808513, 24321063, 23834711, 21912377
- REXO1L1P: PMID 24362087, 24416590, 22088594, 23385851, 22610748, 23970447
- RNASEH2A (ribonuclease H2 subunit A): PMID 24037431, 20580034, 21419123, 20643109, 20704544, 23615401
- ROCK1: PMID 22890679, 20104486, 20405289, 21419209, 20392817, 20392817
- ROS1: PMID 21080782, 21382273, 20129611, 21861928, 22509279, 23421041
- S100A1: PMID 23283699, 24122290, 20637253, 23982745, 20512458
- SERPINB2: PMID 20167278, 21674760, 21674760, 24247078, 24247078
- SERPINF2: PMID 23880298, 22791669, 21463803, 23866529, 23103539, 22303633
- SHBG (sex hormone binding globulin): PMID 22118956, 22892483, 23651425, 24244397, 19283445, 23801371
- SLC17A5: PMID 21744346, 21663629, 20519017, 20446118, 23217560, 21938545
- SLC25A20: PMID 24792516, 21453694, 22098234, 22098234, 19831728, 22588604
- SLC26A1: PMID 22445099, 22791351, 20146376, 23948738, 24308969, 20096342
- SLC52A2: PMID 21331500, 21801835, 21796020, 23240054, 21295138, 21295138
- SLC7A1: PMID 22591320, 22591320, 22118032, 22067293, 22807052, 20925122
- SLCO1A2: PMID 22130008, 23243220, 20644253, 21092521, 23442774
- SOD1: PMID 23740441, 20645794, 20478349, 23129960, 22515645, 24646302
- STAT3 (signal transducer and activator of transcription 3): PMID 24699334, 23830930, 21843953, 20879018, 20879018
- TAOK1: PMID 23443766, 21251065, 24636003, 24620385, 20851863, 20306336
- TENM1 (teneurin transmembrane protein 1): PMID 21437160, 21868541, 22022601, 23071507, 24413783
- TLR4: PMID 21342629, 21342629, 22438844, 20546456, 20546456, 23554835
- TNF: PMID 24716671, 21068477, 21068477, 23146068, 22338227, 21287783
- TP53: PMID 25023425, 21099244, 21552291, 20674840, 23328493, 22470341
- TRAPPC9 (trafficking protein particle complex subunit 9): PMID 21206920, 21138793, 22619601, 24951919, 24695100, 24783436
- TTR (transthyretin): PMID 22693974, 23574653, 20546738, 20211066, 21607795, 24124335
- UBL4A: PMID 20174734, 23573906, 21418105, 20681927, 24289973, 24289973
- UGT1A10 (UDP glucuronosyltransferase family 1 member A10): PMID 23789755, 22367021, 22558097, 22558097, 19850672, 22213127
- USO1: PMID 22750996, 24037021, 23542570, 21849978, 21350306
- VCAM1: PMID 22846388, 24168396, 20405289, 22253781, 20306336, 24727948
- VEGFA: PMID 23197081, 22619536, 20832524, 24114822, 22590454, 21134827
- VIP: PMID 24987427, 24483102, 23627972, 23158939, 24151397
- VWF (von Willebrand factor): PMID 24333075, 20412532, 21088253, 20136783, 23773695
- XDH: PMID 22256677, 21110435, 22884304, 21800501, 22288304, 20083360
